histone H4K20 methyltransferase activity
Schizosaccharomyces pombe, Gene Ontology annotations

Catalysis of the reaction: S-adenosyl-L-methionine + histone H4 L-lysine (position 20) = S-adenosyl-L-homocysteine + histone H4 N6-methyl-L-lysine (position 20). This reaction is the addition of a methyl group to the lysine residue at position 20 of the histone H4 protein.

Identifier: GO:0042799
Synonyms: histone H4 lysine 20-specific methyltransferase activity; histone H4K20 methylation; histone lysine N-methyltransferase activity (H4-K20 specific); histone methylase activity (H4-K20 specific); histone methyltransferase activity (H4-K20 specific); histone-H4K20 methyltransferase activity
Parent terms: is a protein-lysine N-methyltransferase activity; is a histone H4 methyltransferase activity
Child terms with annotated genes: histone H4K20 trimethyltransferase activity (1)
Aspect: molecular function
Evidence codes: IBA biological aspect of ancestor; IEA electronic annotation

Genes annotated directly (1):
- set9 (histone lysine H4-K20 methyltransferase Set9): enables, IEA; IBA
